Organism: Caenorhabditis elegans
Source: Gene Ontology annotations
Aspect: molecular function
Evidence codes: IBA biological aspect of ancestor

Genes annotated directly (1):
- Y37E3.17: enables, IBA

GO term: dimethylglycine dehydrogenase activity
Catalysis of the reaction: N,N-dimethylglycine + electron-transfer flavoprotein + H2O = sarcosine + formaldehyde + reduced electron-transfer flavoprotein.
Identifier: GO:0047865
Parent terms: is a oxidoreductase activity, acting on the CH-NH group of donors, flavin as acceptor
